# GAP Gene expression data Limma Results after removal of LOC and HS. probes

Organism: Homo sapiens
Source: Enrichr library Enrichr Users Contributed Lists 2020
Set type: gene lists contributed by users
Resource: https://maayanlab.cloud/Enrichr

Genes (1741):
AATF, ABCA7, ABCF1, ABHD5, ABI1, ABR, ABTB1, ACADVL, ACIN1, ACLY, ACOX1, ACP1, ACSL4, ACSS2, ACTB, ACTL6A, ACTN1, ACTN4, ACTR10, ACTR1A, ACTR3, ACTRT1, ADAM19, ADAR, ADD1,
ADD3, ADIPOR1, ADRA2C, ADRM1, ADSL, AFTPH, AHCYL1, AHSA1, AIDA, AIF1, AK3, AKAP13, AKIRIN2, AKNA, AKR1D1, AKT1, AKTIP, ALDH9A1, ALDOA, ALDOC, ALKBH5, ALOX5, ALOX5AP, ALPG, ALPI,
ALPP, AMD1, ANAPC13, ANAPC5, ANGEL2, ANKRD13A, ANKRD13D, ANKRD33, ANPEP, ANTXR2, ANXA1, ANXA11, ANXA2, ANXA2P2, ANXA3, ANXA5, ANXA7, AP1G2, AP1M1, AP1S2, AP2M1, APBA3, APBB1IP, APBB3, APEX1,
ARAF, ARAP1, ARAP3, ARCN1, ARF1, ARF3, ARF4, ARFGAP2, ARGLU1, ARHGAP1, ARHGAP17, ARHGAP25, ARHGAP30, ARHGAP4, ARHGAP9, ARHGDIA, ARHGDIB, ARHGEF18, ARHGEF2, ARID3A, ARID3B, ARIH2, ARL2BP, ARL5A, ARL6IP1,
ARL6IP5, ARL8B, ARPC1B, ARPC4, ASAP1, ASCC2, ASCL2, ASGR1, ASNSD1, ASPSCR1, ATF4, ATG10, ATG12, ATG16L2, ATG3, ATP1A1, ATP1B3, ATP2B4, ATP6AP1, ATP6V0A1, ATP6V0B, ATP6V0C, ATP6V0D1, ATP6V1B2, ATP6V1E1,
ATP6V1G1, ATXN10, ATXN2, ATXN7L3, AUP1, AURKAIP1, AXIN1, AZIN1, B4GALT3, B4GALT5, B9D2, BANP, BASP1, BAZ2B, BCAP31, BCKDK, BCL2, BCL3, BCLAF1, BCR, BIRC2, BIRC3, BNIP2, BNIP3L, BOLA2,
BOLA2B, BOP1, BRD2, BRD3, BRI3BP, BRMS1, BRPF1, BRPF3, BSCL2, BSDC1, BTAF1, BTBD2, BUB3, C1QBP, C5AR1, CAB39, CABIN1, CALM3, CAMK1D, CAMK2G, CAMLG, CAMP, CANT1, CAP1, CAPN1,
CAPNS1, CAPZA2, CAPZB, CARD11, CARHSP1, CARM1, CASC3, CASP1, CBFB, CCDC59, CCDC90B, CCDC92, CCDC97, CCL5, CCM2, CCND3, CCNG1, CCNI, CCNK, CCPG1, CCR2, CCR6, CCT2, CD151, CD24,
CD300A, CD300LF, CD302, CD36, CD37, CD3D, CD3G, CD47, CD48, CD52, CD53, CD68, CD7, CD74, CD79A, CD82, CD86, CDA, CDAN1, CDC26, CDC37, CDC40, CDC42SE2, CDIPT, CDK5RAP3,
CDKN1A, CDKN1B, CEBPZ, CENPB, CEPT1, CFL1, CFLAR, CFP, CGGBP1, CHCHD2, CHCHD2P9, CHD1, CHD4, CHD8, CHD9, CHFR, CHMP1A, CHMP2A, CHMP5, CHST15, CISD1, CKLF, CLCN7, CLDN14, CLDND1,
CLEC12A, CLEC16A, CLEC2D, CLEC4A, CLIC1, CLIC3, CLINT1, CLIP1, CLK1, CLK2, CLK3, CLNS1A, CLPTM1, CLSTN1, CLTB, CMIP, CMPK1, CMTM3, CMTM7, CNBP, CNIH4, CNN2, CNNM3, CNOT1, CNOT8,
CNPY3, COASY, COL8A2, COMMD1, COMMD3, COPA, COPE, COPS5, COQ10A, COQ10B, CORO1A, CORO1B, CORO7, COX17, COX4I1, COX5A, COX5B, COX6A1, COX6C, COX7A2, COX7A2L, COX7A2P2, COX7C, COXFA4, CPNE1,
CPNE3, CRBN, CREB1, CREBBP, CREG1, CRKL, CS, CSF1R, CSF2RA, CSF3R, CSK, CSNK1D, CSNK1G2, CSNK2A1, CSNK2A3, CSNK2B, CTBP1, CTDSP1, CTDSP2, CTNNA1, CTNS, CTSA, CTSB, CTSC, CTSD,
CTSH, CTSZ, CXCL16, CXCR1, CXCR4, CXXC1, CXXC5, CYB561D1, CYB5R3, CYBA, CYBB, CYFIP2, CYP4F3, CYTH4, DAD1, DAP3, DAPP1, DBI, DBNL, DCAF7, DCAKD, DCP2, DCTN1, DCXR, DDR1,
DDX1, DDX18, DDX21, DDX23, DDX24, DDX56, DEDD, DEDD2, DEF6, DEF8, DEFA5, DEGS1, DEK, DENND3, DENND4B, DENR, DERA, DERL1, DGKD, DGUOK, DHPS, DHRS1, DHRS9, DHX15, DHX16,
DHX34, DIABLO, DIAPH1, DMAP1, DMC1, DMTF1, DNA2, DNAJA1, DNAJA2, DNAJB1, DNAJB2, DNAJB6, DNAJC4, DNM2, DNTTIP1, DOCK2, DPEP2, DPF2, DPM1, DPM2, DPY30, DPYD, DPYSL5, DRAP1, DTX2,
DUSP12, DUSP18, DYNC1H1, DYNC1LI2, DYNLRB1, DYNLT1, DYSF, E4F1, EBAG9, EBNA1BP2, ECH1, EDC4, EEF1A1, EEF1A1P5, EEF1B2, EEF1D, EEF1G, EFHD2, EFR3A, EFTUD2, EGLN2, EHBP1L1, EHD1, EIF2AK1, EIF2AK4,
EIF3B, EIF3E, EIF3H, EIF3K, EIF3M, EIF4A2, EIF4A3, EIF4E3, EIF4EBP2, EIF4G1, EIF4H, EIF6, ELF4, ELMO1, ELMO2, EMD, EML3, EMP3, EOMES, EPN1, ERAL1, ERCC1, ERGIC1, ERH, ERP29,
ESYT1, ETFA, ETV6, EXOC7, EXOSC1, EXOSC10, EXOSC3, F11R, F13A1, F2R, F8A1, F8A2, F8A3, FAM107B, FAM110A, FAM111A, FAM120B, FAM13B, FAM177A1, FAM53B, FAM53C, FAM89B, FAU, FBL, FBP1,
FBRS, FBXL5, FBXO11, FBXO33, FBXO7, FBXW5, FCGR2A, FCGR3A, FCGR3B, FCGRT, FCRL2, FERMT3, FEZ2, FGD3, FIBP, FKBP1A, FKBP1C, FKBP8, FKTN, FLOT1, FLOT2, FNBP1, FNBP4, FNTA, FOS,
FOXJ2, FOXN2, FOXO3, FOXO4, FRG1, FRMD8, FRMD8P1, FTH1, FTL, FXR2, FXYD5, FYN, FZD7, G3BP2, G6PD, GAB2, GAB4, GABARAPL1, GABARAPL3, GABPB2, GAK, GALC, GAPT, GATAD2A, GCC1,
GDI1, GFOD1, GGA1, GGNBP2, GGPS1, GHITM, GIMAP7, GJC1, GLB1, GLG1, GLO1, GLOD4, GLRX, GLUD1, GLUD2, GMEB2, GMFB, GMFG, GMIP, GNA13, GNAI2, GNAS, GNB1, GNG10, GNL2,
GNS, GOLGA7, GON4L, GP9, GPBAR1, GPBP1, GPI, GPN1, GPR137, GPR65, GPS1, GPSM3, GPX1, GRAMD1A, GRB2, GRINA, GRK5, GRN, GSDMD, GSK3B, GSTO1, GTF2A2, GTF2E2, GTF3A, GTPBP4,
GUK1, GUSB, GYG1, GYPC, GZMA, HADHB, HARS2, HBA1, HBA2, HBB, HBD, HBQ1, HCFC1, HCLS1, HDAC1, HDAC2, HDAC6, HDDC2, HEBP2, HEXB, HGS, HIGD1A, HINT1, HK1, HLX,
HMG20B, HMGN1, HNRNPA0, HNRNPA2B1, HNRNPD, HNRNPK, HNRNPUL2, HPCAL1, HPRT1, HSH2D, HSP90AA1, HSP90AA4P, HSP90AB1, HSP90AB3P, HSPA1A, HSPB1, ICAM2, ID2, IDH3B, IDH3G, IDS, IFITM2, IFITM3, IFNAR1, IFNAR2,
IFNGR1, IFT38, IGBP1, IGBP1C, IGF2BP2, IGF2R, IKBKG, IL10, IL16, IL17RA, IL18, ILF2, ILF3, ILK, IMPA2, IMPDH1, INPP5D, INPPL1, INTS10, INTS3, INTS4, IP6K1, IQGAP1, IQSEC1, IRAK1,
IRF1, IRF2BP2, IRF3, IRF9, IRX1, ISG20L2, ITGA5, ITGAL, ITGAX, ITGB1, ITGB1BP1, ITGB2, ITIH5, ITM2A, ITM2B, ITPK1, ITPKB, ITPRIP, JAK1, JARID2, JAZF1, JMJD7-PLA2G4B, JUND, KAT2B, KBTBD11,
KDELR1, KHNYN, KIAA0513, KIAA2013, KIR2DL1, KIR2DL2, KIR2DL3, KIR2DL4, KIR2DL5A, KIR2DL5B, KIR2DP1, KIR2DS1, KIR2DS2, KIR2DS3, KIR2DS4, KIR2DS5, KIR3DL1, KIR3DL2, KIR3DL3, KIR3DP1, KIR3DS1, KLF2, KLF6, KLHDC2, KLHL12,
KLHL5, KPNA1, KPNA4, KPNA6, KPNB1, KRCC1, LAIR1, LAIR2, LAMP1, LAMP2, LAPTM5, LASP1, LAT, LAT2, LCN2, LCP1, LDHA, LDHB, LEMD3, LEPROTL1, LFNG, LHPP, LILRA1, LILRA2, LILRA3,
LILRA4, LILRA6, LILRB1, LILRB2, LILRB5, LITAF, LMNA, LPAR2, LPCAT3, LPIN1, LPIN2, LPP, LRCH4, LRG1, LRP10, LRRC25, LRRN3, LRSAM1, LSM1, LSM14A, LSM5, LSP1, LTBR, LY6E, LY86,
LYL1, LYN, LYPD3, LYRM1, LYST, LZTR1, MAFB, MAGT1, MAL, MAN2B2, MAP1LC3A, MAP1S, MAP2K2, MAP2K3, MAP3K1, MAP3K11, MAP3K5, MAP3K7, MAP4K1, MAP4K2, MAP4K4, MAP7D1, MAPK1, MAPK3, MAPK8IP3,
MAPKAPK2, MAPKAPK3, MAPRE2, MARCKSL1, MAST3, MAT2B, MATK, MATR3, MBD6, MBNL1, MBNL3, MBOAT7, MCL1, MCM3, MCM3AP, MCM8, MCOLN1, MDH1, MED1, MED22, MED25, MED28, MEF2D, MEGF10, METAP2,
MGAT1, MGST3, MICAL1, MID1IP1, MIDN, MIER1, MIF, MIS12, MKNK2, MLEC, MLF2, MLLT6, MMADHC, MME, MOAP1, MORF4L1, MOSPD3, MRFAP1, MRFAP1L1, MRPL18, MRPL21, MRPL23, MRPL24, MRPL3, MRPL33,
MRPL43, MRPL51, MRPS21, MRPS24, MS4A6A, MS4A6E, MSH3, MSN, MT1X, MT2A, MTDH, MTF1, MTMR11, MTMR3, MUC6, MUL1, MVP, MX1, MX2, MXD4, MYADM, MYH9, MYL6, MYO1F, MYO9B,
MYPOP, NADK, NAP1L1, NAP1L4, NBEAL2, NCBP2, NCBP2L, NCF1, NCF1B, NCF1C, NCF4, NCK1, NCKAP1L, NCLN, NCOA1, NCOA3, NCOA6, NCOR2, NDE1, NDEL1, NDRG1, NDRG3, NDUFA1, NDUFA12, NDUFA13,
NDUFA2, NDUFA8, NDUFAB1, NDUFAF3, NDUFB2, NDUFB3, NDUFB5, NDUFB7, NDUFB8, NDUFS3, NDUFS5, NDUFS7, NDUFV2, NECAP1, NECAP2, NEDD9, NFE2, NFKBIZ, NFYC, NGRN, NHP2, NIF3L1, NIN, NINJ1, NIPBL,
NISCH, NLRP12, NME1, NME1-NME2, NME2, NME2P1, NOL10, NOMO1, NOMO2, NOMO3, NOP58, NOTCH1, NPL, NRGN, NSA2, NSL1, NSMAF, NSMCE4A, NUAK2, NUB1, NUCB1, NUDC, NUDT16L1, NUDT5, NUP88,
NXF1, OAZ1, OCEL1, OCIAD1, OCIAD2, OGFR, OGT, OPTN, ORMDL1, OSBPL2, OSBPL8, OSTC, OSTF1, P4HTM, PABPC4, PACSIN2, PAF1, PAG1, PAIP2, PAK1, PANX2, PAPOLA, PARK7, PARL, PARP10,
PARVG, PATL1, PBX2, PCBP1, PCBP2, PCID2, PCMT1, PCMTD1, PCNA, PCNP, PCSK7, PDCD6, PDCD7, PDE4C, PDLIM7, PDPR, PDXK, PEA15, PECAM1, PEPD, PEX16, PFDN5, PFN1, PGK1, PGLS,
PHB2, PHC2, PHIP, PHKA2, PHRF1, PIAS1, PIAS4, PIGM, PIGY, PIK3CD, PIK3CG, PILRB, PINK1, PISD, PITPNC1, PITPNM1, PJA2, PKNOX1, PLA2G4B, PLCB2, PLCG2, PLD3, PLEKHA1, PLEKHA2, PLEKHB2,
PLEKHG3, PLEKHM2, PLEKHO2, PLIN2, PLOD1, PLRG1, PMPCB, PNKP, PNPLA2, PNPLA6, PNPT1, PNRC2, POFUT1, POLB, POLDIP3, POLE3, POLE4, POLR2A, POLR2H, POLR3GL, POM121, POM121B, POM121C, POMP, PPA1,
PPA2, PPCS, PPHLN1, PPIL3, PPM1B, PPM1G, PPP1CA, PPP1CB, PPP1CC, PPP1R11, PPP1R15A, PPP2CA, PPP2R1A, PPP2R2B, PPP2R3C, PPP3CB, PPP3R1, PPP4C, PPTC7, PRAM1, PRDM1, PRDX1, PRDX3, PRDX6, PRF1,
PRICKLE4, PRKAA1, PRKCD, PRKCSH, PRKD2, PRMT2, PRNP, PRPF3, PRPF8, PRR13, PRR14, PRR5, PSAP, PSD4, PSENEN, PSMA1, PSMA3, PSMA4, PSMA5, PSMA6, PSMB1, PSMB4, PSMB6, PSMB7, PSMB9,
PSMC2, PSMD12, PSMD6, PSME3, PSMG2, PSTPIP1, PSTPIP2, PTAFR, PTBP1, PTGER2, PTGES3, PTGS1, PTK2B, PTMA, PTOV1, PTP4A2, PTPN6, PTPN7, PUF60, PUM1, PURB, PVRIG, RAB10, RAB11FIP1, RAB35,
RAB37, RAB40C, RAB5B, RAB5C, RAB7A, RAB8A, RAB8B, RAB9A, RABGAP1, RAC1, RAC2, RAF1, RALA, RALBP1, RALGDS, RALY, RAN, RANBP1, RANBP3, RANGAP1, RAPGEF1, RAPGEF6, RARA, RASAL3, RASGRP1,
RASGRP2, RASSF2, RASSF5, RBCK1, RBM10, RBM14, RBM14-RBM4, RBM25, RBM34, RBM42, RBM6, RBMS1, RBX1, RCBTB2, RCSD1, RDH11, RDH14, REEP5, RELL1, RENBP, REPS2, RERE, REXO2, RFNG, RFXANK,
RGS18, RHBDD2, RHBDF2, RHEB, RHOA, RHOB, RHOC, RHOG, RHOT1, RHOT2, RIC8A, RIOK3, RNASE2, RNASE3, RNASEH2B, RNASEL, RNASET2, RNF10, RNF123, RNF14, RNF20, RNF213, RNF24, RNF31, RNF40,
RNF44, RNF7, RNGTT, ROCK2, ROMO1, ROPN1, ROPN1B, RPA3, RPAIN, RPL10A, RPL11, RPL12, RPL13, RPL13A, RPL15, RPL17, RPL19, RPL21, RPL22, RPL23, RPL24, RPL26, RPL26L1, RPL27, RPL27A,
RPL3, RPL30, RPL31, RPL32, RPL35A, RPL36, RPL36A, RPL36AL, RPL39, RPL4, RPL5, RPL6, RPL7, RPL7A, RPL7L1, RPL9, RPLP0, RPLP0P6, RPLP1, RPLP2, RPN1, RPS10, RPS11, RPS13, RPS14,
RPS15A, RPS16, RPS17, RPS18, RPS2, RPS20, RPS24, RPS25, RPS27, RPS27A, RPS29, RPS3, RPS3A, RPS4X, RPS5, RPS6, RPS6KA1, RPS6KB2, RPS8, RPS9, RPSA, RPSA2, RRAS, RRBP1, RSL1D1,
RSRC2, RTF1, RTN3, RUNX3, RUSC1, RWDD1, RXRA, RXRB, RYBP, S100A8, S100A9, S100PBP, S1PR4, S1PR5, SACK1F, SACM1L, SAFB, SAFB2, SASH3, SBF1, SBK1, SCAMP1, SCAMP3, SCAP, SCYL1,
SCYL2, SDF4, SDHB, SDHD, SEC11A, SEC11C, SEC14L1, SEC16A, SEC24C, SEC31A, SEC61A1, SEC61B, SEC61G, SELL, SEMA4A, SEMA4B, SEMA4D, SEMA6B, SERINC3, SERPINA1, SERPINB1, SERTAD1, SERTAD2, SET, SETD2,
SETD3, SETSIP, SF3A2, SF3B1, SF3B2, SF3B4, SF3B5, SFT2D1, SH2B3, SH2D1A, SH2D3C, SH3BGRL, SH3BGRL3, SH3BP1, SH3GLB2, SH3KBP1, SHC1, SHCBP1, SHISA5, SHKBP1, SIAH1, SIDT2, SIK3, SIN3A, SIPA1,
SIPA1L3, SIVA1, SLC11A1, SLC15A3, SLC16A12, SLC16A3, SLC16A5, SLC25A23, SLC25A37, SLC25A39, SLC25A44, SLC25A45, SLC27A3, SLC31A2, SLC35A1, SLC35A2, SLC35A4, SLC35H1, SLC38A2, SLC39A3, SLC43A2, SLC44A1, SLC44A2, SLC44A4, SLC45A4,
SLC75A1, SLC9A1, SLCO3A1, SLMAP, SLTM, SMAD4, SMAP2, SMARCA4, SMARCC1, SMARCC2, SMARCD1, SMG1, SMG5, SMG7, SMNDC1, SMU1, SNAPC2, SND1, SNHG5, SNHG6, SNN, SNRNP70, SNRPB, SNRPB2, SNRPD2,
SNRPF, SNRPG, SNRPGP15, SNW1, SNX11, SNX2, SNX27, SNX3, SNX6, SOD1, SOD2, SORL1, SP110, SP3, SPATA2L, SPCS1, SPEN, SPG7, SPI1, SPOCK2, SPOP, SPPL2A, SPRYD3, SPSB3, SPTLC1,
SQSTM1, SRF, SRP14, SRP54, SRP68, SRP9, SRPK1, SRRM2, SS18, SS18L2, SSBP1, SSBP2, SSH2, SSR1, SSR2, SSR4, SSTR2, SSU72, ST3GAL1, ST6GALNAC4, STAG2, STARD7, STAT3, STAT5A, STAT5B,
STAT6, STAU1, STIP1, STK10, STK17B, STK24, STK38, STK40, STOM, STRAP, STUB1, STX11, STX5, STXBP2, SUCLG1, SULF2, SULT1A1, SULT1A2, SULT1A3, SULT1A4, SUMO2, SUMO3, SUZ12, SVIL, SYF2,
SYK, SYPL1, SYTL1, SYVN1, TACC3, TADA3, TAF15, TAGAP, TAGLN2, TALDO1, TANK, TAPBP, TARDBP, TAX1BP1, TAX1BP3, TBC1D10B, TBC1D10C, TBCA, TBCD, TBL1X, TBL1Y, TBPL1, TCIRG1, TCP1, TCTA,
TDG, TESC, TFIP11, TFRC, TGFBR3, TGOLN2, THOC5, THOC7, THUMPD1, TIMM23, TIMM23B, TIMP1, TINF2, TJAP1, TLN1, TM2D1, TM2D3, TMBIM1, TMBIM4, TMBIM6, TMC6, TMCO1, TMED2, TMED5, TMED7,
TMED7-TICAM2, TMEM109, TMEM123, TMEM126B, TMEM131, TMEM140, TMEM14B, TMEM14C, TMEM14DP, TMEM14EP, TMEM154, TMEM175, TMEM179B, TMEM181, TMEM203, TMEM218, TMEM41B, TMEM43, TMEM59, TMEM60, TMEM69, TMEM86B, TMEM87A, TMEM91, TMEM9B,
TMSB10, TMSB4X, TMX1, TNFRSF10A, TNFRSF10B, TNFRSF10C, TNFRSF10D, TNFRSF1A, TNFRSF1B, TNFSF14, TNIP1, TNK2, TNRC6B, TNS1, TOM1, TOMM20, TOMM22, TOMM6, TOMM7, TOP3A, TOR1AIP1, TP53I13, TPD52L2, TPM3, TPP1,
TPRG1L, TPST2, TPT1, TPT1P8, TRAM1, TRAPPC1, TRIM21, TRIM26, TRIM33, TRIM38, TRIM39, TRIM41, TRIM56, TRIM8, TRIOBP, TRMT112, TRPC4AP, TRPV2, TSC22D1, TSC22D3, TSLIG3A, TSPAN33, TSSC4, TTC13, TTC38,
TUBA1A, TUBA1B, TUBA1C, TUBA4A, TUBB1, TWF2, TXLNA, TXN, TXNDC17, TYK2, TYW1, TYW1B, U2AF2, UBA1, UBA52, UBA7, UBAP1, UBAP2L, UBC, UBE2A, UBE2D3, UBE2E1, UBE2I, UBE2J1, UBE2L3,
UBE2L5, UBE2M, UBE2N, UBE2NL, UBE2Q2, UBE2W, UBE4A, UBE4B, UBL3, UBL4A, UBL5, UBL7, UBLCP1, UBN1, UBP1, UBQLN1, UBQLN2, UBQLN4, UBR2, UBR4, UBXN4, UBXN6, UCP2, UGP2, ULK1,
UNC50, UNC93B1, UQCRC2, UQCRFS1, UQCRFS1P1, UQCRH, UQCRHL, UQCRQ, URM1, USO1, USP16, USP24, USP4, USP5, USP7, UXT, VAMP2, VAMP5, VAMP7, VAMP8, VASP, VBP1, VCL, VDAC3, VEZF1,
VHL, VIM, VPS16, VPS26A, VPS28, VPS29, VPS36, VPS37B, VPS37C, VPS8, VRK3, VWCE, WAS, WASF2, WBP1, WBP11, WBP2, WDFY1, WDR1, WDR13, WDR33, WDR6, WDR82, WHR1, WIPF1,
WSB1, WTAP, XAB2, XKR8, XPC, XPNPEP1, XPNPEP3, XPO1, XPO6, XPO7, XRCC6, XRN1, YBX1, YIF1B, YIPF1, YIPF3, YIPF6, YPEL3, YPEL5, YWHAB, YWHAH, YWHAZ, YY1, YY1AP1, ZAP70,
ZBED5, ZBTB33, ZBTB48, ZC3H3, ZC3H4, ZDHHC18, ZDHHC6, ZDHHC7, ZFAND2B, ZFP36, ZFR, ZGPAT, ZMAT3, ZMIZ1, ZMPSTE24, ZMYM6, ZMYND11, ZNF142, ZNF185, ZNF362, ZNF467, ZNF486, ZNF506, ZNF598, ZNF672,
ZNF679, ZNF689, ZNF722, ZNF735, ZNF746, ZNF786, ZNF787, ZNF878, ZNF880, ZNFX1, ZNHIT1, ZNHIT3, ZRANB2, ZYG11B, ZYX, ZZEF1
